three fold arrest
Caenorhabditis elegans, WormBase phenotype annotations

Cessation of development that normally occurs in C. elegans 520-620min after the first cleavage at 20C, the stage between the 2-fold and fully elongated embryo.

Identifier: WBPhenotype:0000366
Parent terms: is a late embryonic arrest

Genes whose perturbation gives this phenotype (34):
- let-381 (Forkhead box protein F): (RNAi) WBPaper00056424
- hmg-3 (FACT complex subunit ssrp1-B): (RNAi) WBPaper00056424
- unc-45 (UNC-45/Cro1/She4 central domain-containing protein): (RNAi) WBPaper00003423
- ceh-43 (Homeobox domain-containing protein;Homeobox protein ceh-43): (RNAi) WBPaper00004947; (RNAi) WBPaper00056424
- let-19 (Mediator of RNA polymerase II transcription subunit 13): (RNAi) WBPaper00056424
- apl-1 (Amyloid-beta-like protein): (RNAi) WBPaper00056424
- 21ur-6759 (ncRNA): (allele) WBPaper00032244
- noah-1 (uncharacterized protein): (RNAi) WBPaper00051259
- 21ur-7052 (ncRNA): (allele) WBPaper00032244
- 21ur-6217 (ncRNA): (allele) WBPaper00032244
- pxn-2 (Peroxidasin homolog pxn-2): (RNAi) WBPaper00056424
- wrm-1 (Armadillo repeat-containing protein wrm-1): (RNAi) WBPaper00056424
- unc-94 (Tropomodulin): (allele) WBPaper00032338
- grh-1 (GRHL1/CP2 C-terminal domain-containing protein;Grainyhead-like protein 1 homolog;Grh/CP2 DB domain-containing protein): (RNAi) WBPaper00056424
- die-1 (C2H2-type domain-containing protein): (RNAi) WBPaper00056424
- ifb-1 (Intermediate filament protein ifb-1): (allele) WBPaper00035491
- C28A5.t2 (tRNA-Arg): (RNAi) WBPaper00004947; (RNAi) WBPaper00056424
- 21ur-9109 (ncRNA): (allele) WBPaper00032244
- 21ur-2256 (ncRNA): (allele) WBPaper00032244
- F10C1.15 (ncRNA): (allele) WBPaper00035491
- 21ur-14503 (ncRNA): (allele) WBPaper00032244
- aph-1 (Gamma-secretase subunit aph-1): (RNAi) WBPaper00056424
- let-502 (Rho-associated protein kinase let-502): (RNAi) WBPaper00056424
- pha-4 (Defective pharyngeal development protein 4): (RNAi) WBPaper00056424
- 21ur-12336 (ncRNA): (allele) WBPaper00032244
- vab-19 (ANK_REP_REGION domain-containing protein): (RNAi) WBPaper00056424
- sem-4 (Spalt-like protein sem-4): (RNAi) WBPaper00056424
- eps-8 (SAM domain-containing protein;SH3 domain-containing protein): (allele) WBPaper00032244; (RNAi) WBPaper00032244
- let-4 (Leucine-rich repeat-containing protein let-4): (RNAi) WBPaper00056424
- pha-1 (F-box domain-containing protein;FTH domain-containing protein): (RNAi) WBPaper00056424
- Y57G11C.t1 (tRNA-His): (allele) WBPaper00032244
- mes-1 (Protein mes-1): (RNAi) WBPaper00056424
- 21ur-2705 (ncRNA): (allele) WBPaper00032244
- dsh-2 (DiSHevelled related): (RNAi) WBPaper00056424
